Set: PMC2924916__F3
Species: Homo sapiens
Database: Harmonizome dataset PFOCR Pathway Figure Associations 2023
Description: P-values for testing association of the genes within the MAPK signaling pathway with RA in NARAC studies (Pathway Figure Optical Character Recognition, )
Study: PMC2924916
Link: https://pfocr.wikipathways.org/figures/PMC2924916__F3.html
Set type: pathway

Genes (21):
MYC FLNB JUN TRAF2 DAXX NGF GCK FAS ECSIT RRAS TRAF6 PTPRR NLK SRF BDNF ATF2 KRAS MOS MAX BRAF EGF
